MIR9-1 (Homo sapiens): relations recorded in curated interaction databases

MIR9-1 interacts with ADARB1 (BioGRID) [PMID 28431233]; APOBEC3B (BioGRID) [PMID 28431233]; ATF1 (BioGRID) [PMID 28431233]; C1QBP (BioGRID) [PMID 28431233]; CELF1 (BioGRID) [PMID 28431233]; CRTAP (BioGRID) [PMID 28431233]; DARS1 (BioGRID) [PMID 28431233]; DDX1 (BioGRID) [PMID 28431233]; DDX21 (BioGRID) [PMID 28431233]; DDX3X (BioGRID) [PMID 28431233]; DHX36 (BioGRID) [PMID 28431233]; EIF2AK2 (BioGRID) [PMID 28431233]; EPRS1 (BioGRID) [PMID 28431233]; ERAL1 (BioGRID) [PMID 28431233]; ESRP1 (BioGRID) [PMID 28431233]; FAM98A (BioGRID) [PMID 28431233]; FAM98B (BioGRID) [PMID 28431233]; FUS (BioGRID) [PMID 28431233]; GRSF1 (BioGRID) [PMID 28431233]; HARS2 (BioGRID) [PMID 28431233]; HNRNPA0 (BioGRID) [PMID 28431233]; HNRNPA1 (BioGRID) [PMID 28431233]; HNRNPA2B1 (BioGRID) [PMID 28431233]; HNRNPA3 (BioGRID) [PMID 28431233]; HNRNPF (BioGRID) [PMID 28431233].
MIR9-1 interacts with HNRNPH1 (BioGRID) [PMID 28431233]; HNRNPH2 (BioGRID) [PMID 28431233]; HNRNPH3 (BioGRID) [PMID 28431233]; HNRNPK (BioGRID) [PMID 28431233]; HNRNPL (BioGRID) [PMID 28431233]; HNRNPM (BioGRID) [PMID 28431233]; HNRNPR (BioGRID) [PMID 28431233]; IARS1 (BioGRID) [PMID 28431233]; IGF2BP1 (BioGRID) [PMID 28431233]; IGF2BP2 (BioGRID) [PMID 28431233]; IGF2BP3 (BioGRID) [PMID 28431233]; KARS1 (BioGRID) [PMID 28431233]; KNOP1 (BioGRID) [PMID 28431233]; LARP7 (BioGRID) [PMID 28431233]; LARS1 (BioGRID) [PMID 28431233]; LIN28A (BioGRID) [PMID 28431233]; LIN28B (BioGRID) [PMID 28431233]; LRPPRC (BioGRID) [PMID 28431233]; MARS1 (BioGRID) [PMID 28431233]; MATR3 (BioGRID) [PMID 28431233]; MSI2 (BioGRID) [PMID 28431233]; MYEF2 (BioGRID) [PMID 28431233]; NOL6 (BioGRID) [PMID 28431233]; NONO (BioGRID) [PMID 28431233]; NUDT16L1 (BioGRID) [PMID 28431233].
MIR9-1 interacts with PDCD11 (BioGRID) [PMID 28431233]; PLOD1 (BioGRID) [PMID 28431233]; PRMT1 (BioGRID) [PMID 28431233]; PTBP1 (BioGRID) [PMID 28431233]; PUF60 (BioGRID) [PMID 28431233]; QARS1 (BioGRID) [PMID 28431233]; RARS1 (BioGRID) [PMID 28431233]; RBFOX2 (BioGRID) [PMID 28431233]; RBM14 (BioGRID) [PMID 28431233]; RBM14-RBM4 (BioGRID) [PMID 28431233]; RBM4 (BioGRID) [PMID 28431233]; RTCA (BioGRID) [PMID 28431233]; RTCB (BioGRID) [PMID 28431233]; SF3B1 (BioGRID) [PMID 28431233]; SF3B2 (BioGRID) [PMID 28431233]; SF3B3 (BioGRID) [PMID 28431233]; SF3B4 (BioGRID) [PMID 28431233]; SFPQ (BioGRID) [PMID 28431233]; SPOUT1 (BioGRID) [PMID 28431233]; STRBP (BioGRID) [PMID 28431233]; SUGP2 (BioGRID) [PMID 28431233]; SYMPK (BioGRID) [PMID 28431233]; SYNCRIP (BioGRID) [PMID 28431233]; TAF15 (BioGRID) [PMID 28431233]; TENT2 (BioGRID) [PMID 28431233].
MIR9-1 interacts with TRA2A (BioGRID) [PMID 28431233]; TRA2B (BioGRID) [PMID 28431233]; U2SURP (BioGRID) [PMID 28431233]; UPF1 (BioGRID) [PMID 28431233]; UTP20 (BioGRID) [PMID 28431233]; YBX1 (BioGRID) [PMID 28431233]; YBX3 (BioGRID) [PMID 28431233]; ZC3H11A (BioGRID) [PMID 28431233]; ZFR (BioGRID) [PMID 28431233]; ZNF346 (BioGRID) [PMID 28431233]; ZNF385A (BioGRID) [PMID 28431233].